BBSome binding
Gallus gallus, Gene Ontology annotations

Binding to a BBSome complex.

Identifier: GO:0062063
Parent terms: is a protein-containing complex binding
Aspect: molecular function
Evidence codes: IBA biological aspect of ancestor; IEA electronic annotation

Genes annotated directly (2):
- DZIP1 (DAZ interacting zinc finger protein 1): enables, IBA; IEA
- IQCB1 (IQ motif containing B1): enables, IEA
